Organism: Mus musculus
Source: singleCellBase
Tissue: Lung

Markers, PMID 30824323 (3):
- Col1a1 (collagen, type I, alpha 1)
- Pdgfra (platelet derived growth factor receptor, alpha polypeptide)
- Pdgfrb (platelet derived growth factor receptor, beta polypeptide)

Markers, PMID 31883968 (1):
- Sparc (secreted acidic cysteine rich glycoprotein)

Markers, PMID 31754020 (2):
Col1a1, Npnt

Cell type: Stromal cells, Lung
Subtypes: Adventitial stromal cells
Papers: Adventitial Stromal Cells Define Group 2 Innate Lymphoid Cell Tissue Niches | CDK7 Inhibition Potentiates Genome Instability Triggering Anti-Tumor Immunity in Small Cell Lung Cancer | Murine single-cell RNA-seq reveals cell-identity- and tissue-specific trajectories of aging
